# ZNF347

Organism: Homo sapiens
Source: miEAA, miRTarBase mature

microRNAs (125):
- hsa-miR-106a-5p
- hsa-miR-106b-5p
- hsa-miR-122-5p
- hsa-miR-1228-3p
- hsa-miR-1234-3p
- hsa-miR-1250-3p
- hsa-miR-1277-5p
- hsa-miR-1289
- hsa-miR-1297
- hsa-miR-1304-3p
- hsa-miR-1343-3p
- hsa-miR-143-5p
- hsa-miR-150-5p
- hsa-miR-153-5p
- hsa-miR-17-5p
- hsa-miR-186-3p
- hsa-miR-190a-3p
- hsa-miR-193b-5p
- hsa-miR-1976
- hsa-miR-203b-3p
- hsa-miR-20a-5p
- hsa-miR-20b-5p
- hsa-miR-23a-5p
- hsa-miR-23b-5p
- hsa-miR-26a-5p
- hsa-miR-26b-5p
- hsa-miR-302a-3p
- hsa-miR-302b-3p
- hsa-miR-302c-3p
- hsa-miR-302d-3p
- hsa-miR-302e
- hsa-miR-3135b
- hsa-miR-3155a
- hsa-miR-3155b
- hsa-miR-3170
- hsa-miR-3198
- hsa-miR-337-3p
- hsa-miR-33a-5p
- hsa-miR-33b-5p
- hsa-miR-3652
- hsa-miR-3658
- hsa-miR-372-3p
- hsa-miR-373-3p
- hsa-miR-3917
- hsa-miR-3976
- hsa-miR-411-5p
- hsa-miR-4263
- hsa-miR-4279
- hsa-miR-4292
- hsa-miR-4294
- hsa-miR-4308
- hsa-miR-4309
- hsa-miR-4311
- hsa-miR-4317
- hsa-miR-4426
- hsa-miR-4430
- hsa-miR-4438
- hsa-miR-4465
- hsa-miR-4534
- hsa-miR-4639-3p
- hsa-miR-4647
- hsa-miR-4662b
- hsa-miR-4676-5p
- hsa-miR-4680-5p
- hsa-miR-4693-3p
- hsa-miR-4710
- hsa-miR-4716-5p
- hsa-miR-4722-3p
- hsa-miR-4731-5p
- hsa-miR-4781-3p
- hsa-miR-4799-5p
- hsa-miR-484
- hsa-miR-5007-5p
- hsa-miR-5011-5p
- hsa-miR-504-3p
- hsa-miR-5089-5p
- hsa-miR-512-3p
- hsa-miR-519d-3p
- hsa-miR-520a-3p
- hsa-miR-520b-3p
- hsa-miR-520c-3p
- hsa-miR-520d-3p
- hsa-miR-520e-3p
- hsa-miR-520g-3p
- hsa-miR-520h
- hsa-miR-526b-3p
- hsa-miR-5587-5p
- hsa-miR-5589-5p
- hsa-miR-5680
- hsa-miR-5698
- hsa-miR-576-5p
- hsa-miR-616-3p
- hsa-miR-619-5p
- hsa-miR-640
- hsa-miR-6499-3p
- hsa-miR-6504-3p
- hsa-miR-6506-5p
- hsa-miR-6513-3p
- hsa-miR-6514-5p
- hsa-miR-6727-3p
- hsa-miR-6742-3p
- hsa-miR-6747-3p
- hsa-miR-6758-5p
- hsa-miR-6778-3p
- hsa-miR-6783-3p
- hsa-miR-6788-3p
- hsa-miR-6791-3p
- hsa-miR-6791-5p
- hsa-miR-6794-3p
- hsa-miR-6801-5p
- hsa-miR-6829-3p
- hsa-miR-6852-5p
- hsa-miR-6855-5p
- hsa-miR-6856-5p
- hsa-miR-6890-5p
- hsa-miR-7107-5p
- hsa-miR-7113-3p
- hsa-miR-7151-3p
- hsa-miR-7158-3p
- hsa-miR-7705
- hsa-miR-7855-5p
- hsa-miR-8062
- hsa-miR-8082
- hsa-miR-93-5p
- hsa-miR-939-3p
